Organism: Homo sapiens
Source: GTRD 20.06 (part 3 of 6)
Method: at least one ChIP-seq meta-cluster of the factor in the promoter, -1000 to +100 bp from the transcription start site

Bound genes, continued:
DERA, FBXO25, ALG2, RGS3, ENSG00000279036, HSF4, CEP72, IFT140, ERICH6B, PSAT1, GNAS-AS1, INTS7, ZNF382, RBM7, AC020612.3, ENSG00000226043, TYMS, CRNKL1, LINC01162, ENSG00000280530, BCKDHA, LRRC7, HMGCS1, FOXD1, MRPL12,
CLN6, TSNAX, ASB9, ENSG00000282682, FUCA2, MARCHF3, ZNF703, USH1C, NAA15, CENPX, AIMP2, SLC2A9, MIR4703, AC119396.1, SSU72, RNA5SP22, STAT6, FAM86B2, EFNA4, KIF7, NUDT18, VOPP1, METTL14-DT, NME1, CCDC88C-DT,
IGF1R, HLX, HLCS, DNAAF1, TRIM9, GPRC5C, ENSG00000279601, FLYWCH1, PTK2B, SPATA2, CCDC40, PRADC1, BMP7, CDS1, CCDC174, AC007663.4, RPL23AP82, GFPT2, BCL2L2-PABPN1, ARHGAP28, KRT14, ENSG00000257994, PHF19, PHC1, C17orf58,
YIPF7, SMARCD1, ENSG00000244573, ENSG00000258072, MBD6, RHBDD2, COPB1, PKD1, TNPO1, AP003717.1, SPNS2, UBE2D1, SUGT1P1, AC013549.3, SBDS, SH3GLB2, POPDC3, GIPC2, TEX14BP, AC010913.1, CUL7, TSC22D2, TACR3-AS1, PSMA7, ZNF84-DT,
ENSG00000226314, MIR449C, ADGRB1, SERPINB8, INTS4, RAB6A, ZNF587B, MICOS10, ERCC6L, RALB, PSMA3-AS1, WNT5A, ABCA10, FBXL4, EIF4A3, BUD23, TUBA3FP, MMEL1, LIN54, CD46, FAM131C, RAPGEF3, PC, HECW2-AS1, NREP,
PPP3CB-AS1, YWHAG, EMC6, INTS9, VAPB, PSMD7-DT, PSMG3, C20orf96, CSNK1G3, AC022784.3, ZNF471, OSBPL6, MED11, ZBP1, DYNC1H1, SNHG5, APH1B, AC004825.2, ZDHHC24, ZNF584, CHKB-CPT1B, TMEM129, LUC7L3, PGP, TXLNG,
AC015813.4, AP3B2, ZBTB6, TACC2, HYDIN, TIMM10B, PTER, CSPG4, CALB1, ZNF200, LINC01550, E2F5, MED14, SNW1, COMMD4, CCDC112, ENSG00000232789, ENSG00000242147, SC5D, SUCO, NDFIP2-AS1, ELMOD2, USP3, TFAP2C, PUS1,
ZNF502, ENSG00000261423, LTN1, ENSG00000269038, ENSG00000272162, ENSG00000233723, NT5C1A, AC134349.1, MIR5696, PUM2, TCTN2, PCGF2, AL031668.1, C12orf75, EFL1, STT3A, PPM1N, ENSG00000280161, MIDN, MICU3, TRMT6, GNB4, SCAI, UBTF, SREBF1,
TIMM9, ZNF134, SPOCK2, CCL15, SLTM, ENSG00000258256, S100A11, KIF3A, SLC26A1, PGBD1, GJB1, LOC105369728, ZNF638, ERVFRD-1, NDUFS6, PPTC7, ACBD3, PRKDC, ENSG00000259164, AC012506.2, ENSG00000279689, SQLE, RFX6, RGR, TGFB2,
PIR, RIOX2, AC074044.1, ENSG00000256377, ZNF892, ENSG00000228485, HASPIN, ENSG00000270412, ENSG00000260081, SULT2A1, ENSG00000272524, C19orf67, PDCD6, SEC24C, SLC8B1, MIR9500, RBPJ, BZW2, UBE2A, ZFPL1, SULF2, ANGPTL4, GAD1, MAPKAP1, MRPS9,
RPP38, ZBTB47, ENSG00000271888, ENSG00000242759, MYB, PBDC1, LGALS3, PRR5, ZC2HC1C, PIGH, CCDC150, AGPAT2, COPG2, INO80, AHR, RBM18, ENSG00000254013, FLJ38576, RND1, ELF1, UBA52, SRRM2-AS1, TBL2, CX3CL1, ZNF286A,
STARD10, ENSG00000276530, RNF216P1, SPIN3, PNKP, ENSG00000273047, RNF144B, ENSG00000265028, PLEKHG6, LIN28B-AS1, CAMSAP1, GALNT10, ENSG00000239539, ENSG00000063587, GTPBP4, DNAJB2, PARP6, HMGCS2, ENSG00000264070, MIF4GD-DT, MT-RNR2, BHLHE40, WDR53, ENDOV, FAM43B,
AC010997.3, CAPN1, AMACR, HTR3A, MDFIC, NEMP2-DT, CBLN1, C9orf163, ZFP64, ENSG00000250517, RELL1, ENSG00000266441, DPP7, SAP30L, TMSB4X, AC091212.1, FASTK, ENSG00000237301, TDRD1, CHDH, ENSG00000280277, TIA1, AL451085.1, CARHSP1-DT, PTBP1,
HIVEP1, AC084018.2, NRL, ENSG00000248334, CALN1, FUZ, CLTB, UNC5C, CMPK1, RNF169, AC034206.1, FAM168B, LSS, ENSG00000276784, AC091271.1, NDUFA8, PKN3, PRDM1, MIR4999, AC015802.5, ZNF570, NAP1L1P1, ITGB2, PLAG1, CDT1,
ENSG00000253395, RAB40C, ENSG00000240790, SLC25A52, RAD18, TEX261, ENSG00000259053, PPP3CC, REM2, ATXN7L1, USP27X-DT, ENSG00000281808, ZNF875, GSE1, ENSG00000236269, ENSG00000253720, ABI3, HOXD11, RBM43, CDKN2B, ENSG00000263917, AC034245.1, AC092130.1, KRABD2, AC009133.2,
PSME3IP1, H4C8, SHC4, ANKRD49, DKKL1, ENSG00000214189, TP53BP1, CAMSAP3, ERI3, PCNX2, CCNO-DT, RGS6, SNAP25, DENRP4, GPX1, PSD3, PDRG1, SAXO6, TLCD4, TFB2M, RAD51D, ENSG00000259522, LPIN2, DNAJC19, CHID1,
ZNF644, TMBIM1, OSBPL5, ZNF609, PRRC2B, LOC101927143, SCAMP5, ENSG00000249650, PITPNM3, DIAPH1, RPS25, ELP4, GFOD2, SPARC, TMEM95, ENSG00000283528, LRP4-AS1, B4GALT1, ARSL, ENSG00000280671, FAM149B1, EIF4A2, FBXL6, RNF141, DDHD2,
BMI1, PDE6G, MAP3K5, LYPLA1, EFHB, ENSG00000181741, ZNF225-AS1, ENTPD3, CDIN1, SLC4A8, LINC01347, BRD3, DLD, SLC7A6OS, LYSET, PRAME, STBD1, PINCR, GANC, BBS10, HOOK1, CATSPERG, ENSG00000275157, HSPA6, COG5,
KISS1R, PCNX3, ZFP69B, CCK, ENSG00000176933, LRRC63, ENSG00000246263, DNASE1, GCAT, TRUB2, TDRD15, ARTN, NKPD1, WDCP, CCDC148, SPRR2D, JARID2-AS1, IGLV7-43, FFAR4, CHI3L2, SMU1, HMBOX1, MARCHF5, MAML1, HAUS4,
ABCC1, TXNL4A, EVPLL, ZFP36, ZBTB32, NUDT17, PPP4R2, KCNK3, SCHIP1, LRRC23, STAT5A, ZNF764, WASHC5, BICRA, AL158055.1, METTL25B, DLEU2, LOC101929488, SLC16A10, PERP, UXS1, AC026471.1, ZNF396, RDH14, SNORA80B,
TRAPPC6B, PCLAF, LINC01990, SCG3, SBNO1-AS1, C1orf21, ENSG00000233929, RNU5E-6P, LINC02882, RLIM, IPPK, ABCB1, SSX2IP, TMEM41A, RLIMP3, ENSG00000259753, ATP7B, TSPYL4, FAM81A, SNORA24, MAGOH-DT, CCNG2, PRRT4, UBN2, PCYOX1,
ADAMTS6, ZNF12, TMEM141, NBPF3, TFE3, ZNF561, ATP2A2, ZNF775-AS1, H2BC3, DUSP5, NDUFAF3, EPCIP-AS1, L3MBTL3, NCAPH2, SLC35D2, MKS1, RN7SKP210, ME1, DRC9, INPP5E, CCSER2, SETD1A, WDR12, JMJD7-PLA2G4B, PAQR4,
RAB40B, CCR10, RNVU1-23, APOBEC3G, DNAH3, ABITRAM, MCM2, PHTF2, PRKAR1B, ITGAV, CD99, ENSG00000260443, AL161421.1, AC012358.3, MRPS12, ENSG00000259088, ZMIZ2, KAZALD1, ZSCAN22, CLEC16A, NFIX, ZKSCAN2, U8, SBF2-AS1, ENSG00000277809,
SELENOS, ENSG00000283529, IDH3G, ZNF26, ATP5MF, AC025575.2, USP34, CLDN12, ENSG00000232098, CYP4F11, ENSG00000280104, LINC01465, SERPINH1, CXCL14, UBQLN4, EPHA1, MIR4276, RTEL1, ZFP36L2, JAKMIP1, SRSF11, SLC14A1, CRIM1, ZNF549, TMEM232,
AC092667.1, PDGFRB, MAGT1, VAMP8, GRB10, ZC3H14, SMIM26, STAT4-AS1, KANSL1, AC117394.2, FRMD3-AS1, DNAJC16, MKRN2OS, SCARNA2, AL133551.1, CD46P1, RAB5A, H2AC14, ARMC1, DIRC3, ALDH1A2, NPHP3, SKI, SEC24B, ENSG00000260093,
SERBP1, CHCHD6, IZUMO1, SYCE2, CD55, MCTP1, C5orf15, PAQR9, GTF2IP12, ALDH3A1, DENND2B, LINC02482, SMAD7, MAFK, LOC101927572, ARID3B, MLNR, MT-TF, FAM86FP, UBE2Q2P6, CEP170, ENSG00000225407, FZD10-AS1, HILPDA-AS1, EED,
ZNF79, DUSP3, XPO4, CDH15, NAXE, BATF, ENSG00000239969, CPZ, EMG1, AP000864.1, AF111167.1, TSGA10, FXR1, HOXB2, SLC46A1, MED28, ENSG00000272916, DEPDC1B, OLFML2B, AC009403.2, FLNC, SHLD3, RABEP1, ALG1, LARS1,
NARF-AS2, PNRC2, FAAP24, GLYR1, RPL24, RAD9B, IGSF11, ACD, TOM1, ENSG00000226803, TOMM70, TAF1C, PPP2R3B, MYO5A, AC109322.1, PEAK3, GBE1, ENSG00000224322, C9orf85, LOC101927253, PDK2, EXOC7, RER1, AL136301.1, LINC01972,
SMG1P5, AC090527.3, LARGE1, ENSG00000280132, SNRPB2, RXRA, PDCD10, TBCCD1, MIEF2, PUS3, AL442128.2, SERINC4, CXorf65, RELT, ENSG00000251569, ENSG00000260404, MTMR3, LRRC3-DT, LRIG3, FAM133B, ZG16B, CYRIB, MCCC2, RIC8A, CDC42BPG,
TOX2, PIDD1, TRIM45, AC025262.1, ENSG00000256591, AC012485.1, THSD1, MBNL1, NRG1, CD58, DNAJC11, AC073842.2, ZNF699, LRRD1, ENSG00000273270, SEMA6D, LOC124900516, SDCCAG8, STT3B, ZNF701, EIF1AD, TWNK, HSPB6, B4GALT3, KCNK6,
SP3, PI4KB, LCMT1, SDHAP2, PHF5A, AL031432.3, AC004160.1, ENSG00000268266, NDUFA1, ELOVL4, AC009118.2, COX16, UGT8, CDS2, INO80B, ENSG00000258658, ENSG00000255513, TPRG1, ECSIT, COMTD1, ENSG00000203709, CCHCR1, KLHL42, EXTL2, TC2N,
POP4, ENSG00000145979, DPY19L4, SLC38A9, TTLL12, MRGBP, SLC25A10, NIPAL2, CCAR2, TRAPPC4, ENSG00000242337, RCAN3, DCTN5, UQCC6, SNHG33, SMC1A, HTT-AS, FZD2, DTYMK, SNORA48, ZP3, ENSG00000257489, SSTR2, AL450306.1, SNHG1,
ENSG00000262660, CCDC106, AC004263.1, PSMA4, SFR1, ENSG00000215447, PSTK, TBR1, TLE1-DT, DPAGT1, TRMT10C, RAP1B, ZC3H15, CEP295, ENSG00000272525, MED24, RWDD3-DT, ZNF2, SVOP, HSD11B1-AS1, TXNDC17, ZNF331, TENT5D, MAP4K3-DT, WASF3,
STYX, CDK20, ENSG00000272721, CCNYL1, PNRC1-DT, SF1, COL19A1, IL23A, ENSG00000276490, PIK3R3, TMED5, LINC02281, CDH22, ENTPD6, CABP1-DT, QTRT2, AL031710.2, ENSG00000227946, CHCHD2, SHKBP1, C16orf95, KATNIP, ENSG00000279781, SNTG1, APTR,
LOC100505942, PAPOLG, MVB12B, PACSIN1, TBX1, UBE2D4, PSMD11, CORO1C, AC104564.2, LOC124904695, SNIP1, SGK1, P4HA2, OVOL2, PITX1-AS1, GLOD4, WHR1, RRP12, ENSG00000185168, ATP7A, WEE2-AS1, PRRT3, USP49, AL121944.1, NMU,
ZBTB42, ABHD17B, MEX3D, ENSG00000116957, POLR2K, TYW1B, IFT52, FALEC, AL023806.1, DYNC1I2, ENSG00000276089, CDCA3, YPEL1, NDUFS5, ZUP1, DPY19L2P2, MAGEA1, PARP1, ARHGEF17, SRPRA, DNAJB13, AC006064.1, MST1R, MIB1, ZDHHC3,
MAF, VPS36, CMC4, ZSCAN18, ZNF559, SELENOOLP, TICRR, SKOR1, PHKA2, KARS1, KMT2C, SNHG29, MAN1C1, LOXL2, CHP1, IARS1, TLE5, IFRD1, LINC00665, ENSG00000178882, SIDT2, MAF1, ANKRD55, MAST4, NR4A3,
FBH1, LINC02777, ATXN7, AL034548.1, GVQW3, ENSG00000229931, ENSG00000260488, ATRN, SHOX2, FAM86EP, SLC46A3, TTN, ENSG00000225807, NEFM, ZNF33B, STAP2, RBBP5, LTA4H, DRC4, ZC3H12A, SYNGR2, C11orf96, ENSG00000272259, IK, TJP1,
CLASP2, ENSG00000271443, TMEM222, SARS2, KAT6A, IL12B, RBL1, ZSCAN1, AC092431.1, SNTG2, IPMK, TMEM8B, ENSG00000186854, ENSG00000258285, ZNF17, ANKRD27, RPS16, KCNH1, MRTFB, EFNA4-EFNA3, CALHM6, DDX49, PPP2R2D, ENSG00000283117, GLG1,
SASS6, HNRNPH3, KCNIP2-AS1, SMIM14, EPGN, EEA1, GNGT2, IPO8, NKRF, FGF2, MMP14, NSD2, CEP290, UHRF1, ENSG00000230185, INTS14, SLC30A7, FUT8, ENSG00000064489, CD81, FKBP3, NR1H3, IDH3B, OSMR, PCDHGB7,
PRKN, RNPC3, PIN1-DT, DNAAF3, MZT1, LINC01252, ENSG00000273596, ZMYND12, SRCAP-AS1, ALKBH2, DMXL2, ZNF23, ENSG00000260782, TLCD3B, RAP1GAP2, ENSG00000279257, MPDU1, MIR3621, PSAP, SSR3, RPA1, LINC01816, AC020978.4, VESTAR, FBXL18,
ZBTB49, ZNF304, ZNF786, GPHN, AKTIP, RRAGC-DT, SNX1, BRF2, NENF, MIR6853, SPICE1, BACE2, ENSG00000278200, ANKRD29, ENSG00000267858, EDA, FZD1, WNT9A, GTPBP3, APEX1, DIP2C, LOC101926907, ENSG00000270876, GALNT17, RUNX2,
ENSG00000228225, ZNF92, NME7, SCO1, AC008403.3, ERCC6L2-AS1, THSD7B, MSANTD2-AS1, PPP2CA, CXCR4, LIME1, PPARG, CHMP4A, ERICH6-AS1, DGCR6L, JAKMIP1-DT, P2RX5, LRRC24, TXNDC9, FXYD5, TOX4, PHF11, CCDC157, ENSG00000283515, OSGEPL1-AS1,
ART4, MTIF2, ENSG00000273184, ENSG00000237021, LRP10, AC010761.6, RNASEH2C, KIZ, METTL18, CCDC121, AMIGO3, COL25A1, ENSG00000239881, TRPV3, ISOC1, SERINC5, LINC01336, SLC6A11, MEIOB, ENSG00000244560, RPS6KB2, RXRB, DENND3-AS1, KLHL12, UQCRFS1-DT,
MARVELD2, JUNB, BX323046.1, MORN2, RPS28, CRACD, LOC115308161, GOT1-DT, SOCS2-AS1, GALT, MAU2, VAC14, ENSG00000259827, ENSG00000230710, PASD1, POGLUT2, RASD2, RRP1B, RASSF5, ELK4, UBASH3A, SMPD1, PURPL, BSCL2, LOC124900217,
B4GALT4, ENSG00000261471, IGSF9B, LENG1, PSMA5, ORMDL1, CTHRC1, LRRC27, PPWD1, UBE2W, ATP6V1E2, NECTIN3, ENSG00000271022, TPRN, ENSG00000225511, NID2, TGDS, XRCC2, CRYBB2P1, AC011466.1, MIR1289-1, DCP2, LMO7, ANGEL1, ZNF782,
ZNF428, MAPKAPK5-AS1, AC004917.1, MGAT5B, ENSG00000111671, NRIP1, ZNF606, CYB5R3, BCL7A, CHD6, UQCC2, IMMP2L, SNX29, EYA4, POMT1, AGBL5, ENSG00000270177, DDX17, ISL1-DT, PCLO, AP3M1, ALKBH5, CDYL2, HOXA1, PWWP2A,
AC093512.1, ENSG00000141979, PRELID1, NDNF, C2orf68, ARFGAP2, ALX4, ENSG00000259404, CHKA, CNIH4, DLK2, ZNF419, METAP1, SQSTM1, RALGAPA2, CES3, SLC27A3, LERFS, PEX6, KIAA1586, CILP2, AC004895.1, HINT3, LAMC1, H1-0,
DRD2, FGFR2, SUSD2, HOMER2, WDR38, BPNT1, AJM1, MEGF6, UBE2G2, SEPTIN1, MTA3, PCBP2, C11orf97, SLC6A2, MAP3K9, ARRDC2, SUPT16H, NPDC1, GLI3, WASH3P, ARF1, NCOR2, LHX6, CIAO3, LINC01558,
NAA30, ENSG00000259685, ENSG00000254010, CYP2E1, NRGN, ENSG00000273155, C1RL-AS1, ACOT13, TRIM25, SNRK, LNX2, RIMOC1, ZNF286B, PLAAT3, ENSG00000280571, ENSG00000256248, MIMS1, ENSG00000183148, AC009812.1, XRRA1, BLTP3B-DT, ENSG00000273724, DERL2, SRR, FAAP20,
AFG3L1P, MON1A, MYL11, SLC38A10, KLLN, EFCAB5, ENSG00000283208, ENSG00000268400, LINC02980, ENSG00000241295, ENSG00000231441, WWTR1-AS1, LINC02958, ANKRD52, LINC01978, TTC23L-AS1, SPAG8, VSIG10, SMG7-AS1, EHD4, LINC00847, ANKRD39, APBB3, CEP250, ENSG00000253582,
MFSD1, VRK1, MIR3667HG, POLR1HASP, ZNF516-DT, RUSF1-DT, MT1F, ERBIN, HNRNPU, ENSG00000179101, MIR648, RAB31, PTPN22, ISY1-RAB43, SRRM5, ZNF512B, AC138207.4, EPN2-AS1, ENSG00000267750, ARHGEF10, BX255925.1, RNF10, SPAG5, C14orf93, SH3GL2,
SOHLH2, ACP6, IL1RAP, CD109, LINC01909, CADPS2, MYL6, CYP2U1, ICAM4, CIRSR, ENSG00000279579, MICAL3, LOC124901990, GRAMD2B, FADS1, ENSG00000228350, SDC3, GPR160, MIR17HG, ENSG00000259467, B3GALT9, CCDC59, CHCHD7, PPT2-EGFL8, DDX23,
CIAO1, RNASE4, NCK2, BNIP2, RNF25, COX8A, H2AC17, COX4I1, HAMP, GALNT7, ZNF557, ATP10D, LINC00869, FBXO27, ENSG00000260874, FAM133A, SH3RF2, DSCR8, NAIF1, ACACB, PRR5-ARHGAP8, TIPE1, COMMD2, SNX30, PTPN21,
ZBTB10, EXO5, COL4A2, RWDD2A, ITFG2-AS1, CCDC160, GSTK1, RC3H1, STAG2, DIDO1, CRTC3-AS1, NGDN, ENSG00000226900, VHL, CREG2, ENSG00000254680, FAM174C, C4orf36, DLL3, TMEM132E, TTC41P, MIR548H3, ENSG00000234352, L3MBTL4, CA9,
NPNT, TENM4, FNDC4, HS1BP3, RNU6-92P, ANKRD65, CCDC88C, ZNF692, MTX3, AC096711.2, TTC16, OSR2, RNF213-AS1, PDE9A, GOLGA1, WASL, LINC00910, SEH1L, HCCS, TTF1, PASK, DIO3, ENSG00000244619, RPS15A, PPL,
JRK, CD164L2, AL357314.1, LOC101927687, KPTN, RIPK1, CGREF1, AC243585.2, AC002310.4, LIMK1, ACADS, UAP1L1, RNF20, ENSG00000279259, RPS27, PDCD5, IARS2, CDK2, C2CD2L, AC068987.2, GFOD1, LAMTOR3, ARHGAP29-AS1, ENSG00000274836, LAD1,
GET3, ARRDC3-AS1, TTF2, LRP1, ENSG00000268643, TUBB8, MYORG, LOC101928401, CCDC127, EBI3, R3HDM2-DT, SLC9C2, ZBTB45, PALS1, SLC67A1, PIK3AP1, NFE2L2, MIR3120, TMED10, PPAT, NFKB2, AL355297.2, AMN1, ENSG00000203706, C19orf47,
CYP24A1, PPM1B, AC084125.4, ACSL3, CNTRL, GAMT, MRPL17, C15orf40, AC027373.1, RASSF4, ZSCAN21, RBP1, ENSG00000232229, NTN1, RINT1, MAP4, HECW2, S100PBP, MIF4GD, TRABD-AS1, LINC02848, ARHGEF26, FGF22, COPE, SFRP1,
ENSG00000257830, CFAP20, YTHDC1, HMOX2, LRBA, LINC01732, ENSG00000261595, VIPAS39, BRI3, DESI1, AFAP1L1, RTTN, JMJD8, ENSG00000257327, PHKG2, ARL6IP5, RNF139-DT, PICART1, ONECUT2, CAV2-DT, AC068134.2, TEX30, RXFP1, EPHA4, RNVU1-27,
WDR48, BIRC5, CRACR2B, MOB3A, FBRS, TRIM67, FERMT1, PKHD1L1, AC012615.1, NANOS1, MALSU1, SETMAR, NDUFA3, PCGF3-AS1, TM6SF1, ENSG00000283269, RDH10-AS1, EAF2, SPATA1, UTRN, RSF1, ULBP3, THADA, IGSF3, MIR4787,
CEROX1, OR52Q1P, ENSG00000265008, TTC7A, TMEM208, CERK, ESYT3, CYP46A1, ENSG00000258924, ELAVL2, KIAA0825, TMEM170A, ACSF2, MORC3, PPP4R3B-DT, SURF1, CTDSP1, TMEM120A, GTF3C4, PPP1R13B, NRN1, ZNF710, KANSL1-AS1, NXN, KPNA7,
ENTPD2, LINC01667, GDE1, NOM1, KLHDC8B, SNHG12, IKZF5, STRIP1, RASL11B, DLX3, SLC41A2, AL034428.1, TCAP, BTAF1, LCOR, GCOM1, MYBPHL, ENSG00000240429, CBX8, GLRX, PDXDC2P-NPIPB14P, ETFRF1, AC147067.1, TSPAN12, ENSG00000283403,
ENSG00000245552, SNRPA1-DT, EPAS1, KBTBD6, ENSG00000206828, ZCCHC7, COPRS, PROSER1, B4GALNT4, HIGD2B, PIGK, PSMB9, ZNF488, ATP5MK, LINC00898, EMX1, RMDN2, NOL4, ANKIB1, FREM1, ZNF407-AS1, ANLN, SOX2-OT, ELP1, FKBP1A,
PRDM16-DT, WDFY2, NIBAN3, APLP2, RDX, HSD17B7, SNORC, YBEY, AC106795.3, ENSG00000246095, LOC124902769, TSR3, CDC20B, MRAS, TOMM5, BCAS4, SLC18B1, GNAZ, KDM8, RARS1, LINC00513, PLBD1, ENSG00000249599, GPRC5D-AS1, AC010654.1,
ENSG00000257545, ENSG00000250968, AL160006.1, ENSG00000226419, AC012368.1, AL365295.1, MIR5695, TXNDC12, AP001178.1, MAPK8, TMEM184B, ENSG00000283549, LOC105377603, LAYN, USP48, RPL23AP79, DTD1, LINC01777, URAHP, NSUN3, DELE1, CNTROB, ENSG00000236333, SSH1, ZNF440,
SDHAF2, ENSG00000198948, HEATR4, POFUT1, CPAMD8, AC107976.1, FHOD1, CRPPA-AS1, LOC284798, BRD7, LYN, SPATS2L, USP25, AC010205.1, FOXQ1, NPAS2, WHRN, SLC12A8, RUMY2, SLC47A1, AGFG1, TMC4, CNKSR2, SLC25A37, NIFKP2,
NEK9, NOS1, LINC02377, BKGD, KDM4C, S100A6, CLDN23, ZNF484, P2RX7, MCRIP2, AC027307.3, TOB2, CA1, SOX5, SDHAP1, AC092071.1, P2RY6, GPANK1, ERICH5, CIMIP6, TBC1D10A, SYCE1L, TBC1D4, USP4, MYLK,
MRPL52, TXN2, BLTP3A, MIR4479, ZCCHC10, MAPKBP1, FOXF1, ERCC4, ENSG00000215878, GPATCH11, RND2, ARPC5, ENSG00000103832, PINLYP, BORCS7, PCBP4, RNU6-707P, PLEKHB1, ANKRD13C-DT, TIGD7, MRPS23, ZNF81, AMT, COG8, KLHL25,
ACTR3C, IGF2BP1, ZNF593, NPTN, ABCG2, ACTR6, AGXT, EDC4, SGK3, PLXDC1, MTCH1, ENSG00000213888, AC024267.6, ENSG00000272896, ENSG00000237606, CHCT1, TAF6, MED1, NHLRC1, ENSG00000253320, METTL2B, EMC1-AS1, SLC43A2, TRABD, AC012313.7,
CCDC169-SOHLH2, PRPF18, AMN1-AS1, TMEM168, LOC124906013, STARD5, RBAK, CCDC63, KCTD14, PPP1R1C, ENSG00000244265, AGPS, FOSL2, MLLT3, GSTO1, ENSG00000267142, PBRM1, TMEM54, PLA2G12A, PAXIP1-DT, WDR91, DYNLL2-DT, RARS2, TNPO2, ZNF354C,
HSPE1-MOB4, COG6, NIFK-AS1, AC016383.1, HPS5, RAC2, HOXC11, MAP3K19, PCDHAC1, ECHDC1, MXD3, HNRNPAB, ACTB, INTS13, WDR59, SOWAHB, SLC4A1AP, GNE, AC091564.5, ZNF324, PRRC2C, COBL, UBE2F-SCLY, PGLS-DT, ZNF211,
UBA2, TMA16, CENPT, LIN37, CHMP3, CTNNBIP1, CLK1, ABHD5, ENSG00000259066, MIR4309, MON2, MOGS, ASB1, LMCD1, CCDC169, MAHAC, MALRD1, KAT8, ZNRD2, CCNT1, DPF1, ENSG00000237436, NTNG2, SEC14L1, UBE2E2-DT,
ACP5, ENSG00000260233, AC027031.2, MT-ND6, PSENEN, DUSP18, AL135905.1, TRNAU1AP, ATG9A, GATD3, ENSG00000184220, TONSL, CAD, IQSEC1, ENSG00000182621, SMPD4BP, ATP8B5P, ADCK5, AL645939.4, ENSG00000249898, TEKT4P2, HERC6, MYG1, ITK, SLC26A5,
RPIA, UPK1A, CSTBP1, SNORA48B, FNIP1, CR559946.1, RBP5, ZNF852, PSMD9, ANKRD26, PTP4A3, ARRB1, ARMCX2, NOP58, CABIN1, SETD2, TCOF1, SFT2D3, CDON, COL4A3, VPS16, IFT74-AS1, ZNF552, GLMN, SLC1A2,
FBXO48, CASP2, ARHGEF12, EML1, TAOK3, CAMK2B, NDUFB9, DARS1-AS1, NEU4, KLHDC7A, GABPB1, FHL3, PCSK4, MRPS6, SLC25A19, AC126763.1, CCDC87, PTGES3L-AARSD1, RNU6-563P, AL138690.1, BLOC1S3, MRPL36, ZNF507, PLA2G4E-AS1, FCHSD1,
IL6, SGMS2, ST3GAL6, TRIM69, ENSG00000255872, GRN, STRN, KLHDC10, DDX6, KDSR-DT, LCLAT1, IRS2, AC068205.1, PLPP3, PYROXD2, B3GNT4, ZMIZ1-AS1, EEIG2, PELI2, SV2C, ABCG1, GPR180, SIK2, PENK, ENSG00000273062,
SYNRG, CASP3, ADAMTSL4, RNF181, SHROOM2, RBBP8, TADA2A, ENSG00000254732, RAB14, ZDHHC4, SNPH, H2AC11, KLHL28, TOP6BL, NRROS, DNER, FZD10, DNAJB14, BCL2L12, GPR20, SLCO2B1, RNVU1-2, ZYX, PHF23, ESRRB,
CBLN3, MRPS33, DENND5B-AS1, APOBEC3B, RFK, ENSG00000250762, STXBP1, SUPT5H, RPS6KA6, LINC00645, ARL3, ATF6B, PRMT6, IRF8, MLF1, THAP9, ZNF350, ENSG00000225422, RPF2, GAR1-DT, DDI2, PCDHGB6, BTBD8, ZNF485, AC080013.5,
MIPOL1, PDCD11, ENSG00000271784, LINC02475, PALM3, TMEM145, TENT5B, ZNF680, SMAD2, TMEM184A, ENSG00000196826, ENSG00000232725, ENSG00000238058, TCTA, SACK1G, POLA1, STRN4, AC138466.1, SPATA20, PLCD3, SLC39A14, AMZ2, MPP2, ZER1, MIR3912,
AL355994.3, AL354707.1, CNGA3, LOC124906685, RBM15-AS1, MYCBPAP, DECR1, CFL1, ITGB1BP1, AC069148.1, ABAT, FUNDC2, LIX1L-AS1, RPS2P36, NALT1, MTNAP1, ENSG00000278934, DMWD, ELAPOR2, MTERF3, TMEM198, SNHG16, RGL2, FOXI3, ENSG00000225302,
SART3, PARPBP, ASB7, OGFR, GATA5, ENSG00000258881, BMS1P4, CPVL-AS1, KLF2, SLC38A2-AS1, MIR635, CHKB, HSPA4, MORF4L1, RNF215, RASAL2, LHX9, ENSG00000264668, ADCY6, AC084211.1, RNA5SP248, CIT, SFXN5, ASPHD2, SMKR1,
NAGPA, GRID2IP, FAHD2B, DENND10, AHCYL1, PLP2, EPCAM, ZNF337-AS1, AP5S1, MIR3913-1, GPRASP2, PANK4, FAM66C, CCP110, PDK3, STX16, ZC3H3, CFAP96, MIR6737, RNF212, PROX1-AS1, LARP1B, LOC100128093, MESP1, COL16A1,
LPIN3, XYLB, LRRK1, NR1H2, EPC1-AS1, MYRF, SENP7, UQCC4, WDR6, CCDC116, MTCO2P34, ARSB, ENSG00000260274, GPR39, H2AC21, ARL6IP4, UNC5A, CORO2A, BICDL1, ENSG00000250432, ENSG00000260729, CRELD2, TTYH2, DECR2, DYNC1LI2,
ENSG00000273066, LY75, YPEL3-DT, IGFL4, CEL, RPE, CACNB4, FRG1, ZYG11B, ALPL, AC242426.2, ENSG00000283411, APOL4, NPRL2, IDUA, AC108868.2, GSPT1, UBQLN2, RAB3IP-DT, RPL7, CLASP1, MYO9B, PLA2G4D, MOCS2, ENSG00000282996,
PIK3R2, SEMA3D, THUMPD3-AS1, SLC39A3, PRPS1, TNFSF12, C19orf73, ANAPC5, LOC107984851, AC124067.1, AC026191.1, ARHGAP45, DLGAP4, TRIM50, PTPN13, RCBTB1, XIAP, AL358473.1, CCND3, KLK10, PEMT, FA2H, GLT8D1, GTF2IRD1P1, MXD4,
AC090360.1, MMGT1, PKDCC, ENSG00000261348, MIR1258, GNAQ, RNF19B, CIP2A, RUSC2, ZCCHC4, CASKIN1, AL353803.2, C1orf21-DT, AC008735.2, RPAP2, ETNK1-DT, EEF1AKMT3, CLBA1, ANGPT1, PDE5A, RALYL, OTULIN-DT, EBF4, ANKEF1, HOMER1,
SCARB1, NPIPB2, RN7SL2, PLEKHA6, MALL, DDX27, LINC01586, ENSG00000272617, NINJ2-AS1, TIMCC, ZBTB44, ENSG00000279362, POLE4P1, ENSG00000226912, SAR1B, TGIF2-RAB5IF, ARMCX6, FAM86HP, EML3, ENSG00000224092, MIATNB, CNTLN, AC068446.2, GFI1B, H2BC16P,
DNA2, RAB34, IGFBP6, GNAO1-DT, MDM2, MIR5684, AAK1, DSEL, ETNPPL, AC099508.1, GUCY1A2, ENSG00000255257, TNS3, ZBED4, MYO1H, MAGEA4, RERE, SPATS2, REN, MRGPRF, ANKLE1, UGP2, ZNF214, LINC01194, ZSCAN29,
RANBP3, PDE2A, SMARCA4, ENSG00000215838, PRKG1-AS1, RETREG1, DGKH, DCXR, AC246680.1, IL20RA, AL691482.3, CDHR4, AC097724.1, CFAP99, ENSG00000250299, THAP12, PTP4A2, ENSG00000239899, CD9, HNRNPA3, ENSG00000250923, MIR4441, VPS26C, LOC105372295, TM9SF2,
MRPL14, AHI1-DT, OTUD6B, RAD51AP1, ZNF571, FSTL3, TM4SF19-AS1, AC011455.1, RUSF1, ZNF83, NEDD1, LDLRAD4-AS3, ACOX3, ZNF568, PRMT7, RPL17, ICAM4-AS1, PRIMPOL, ENSG00000277112, BCL2L14, ENSG00000256035, F2R, SQLE-DT, KIAA1671, FBXL9P,
NOSIP, DMAC2L, TRIP6, LAPTM4A, LNCMB1, GCLC, A1BG-AS1, NDUFA6, UACA, RILPL2, POP7, SGPP2, H2AC13, PUDP, SEPTIN7P2, RBM38, ZNF460-AS1, STIP1, PCDH19, AL353801.3, KMT2A, AC091965.1, MLLT6, ZNF433, H3-3A,
ENSG00000272693, CD40, PDZD4, PRKAB1, CCR7, ITGA3, HMX1, AC116021.1, CBFA2T2, RNF38, NEK11, SYNE2, TAB1, GZF1, FBXO7, TUBB3, AL161772.1, KCNH7, JMJD4P1, ZNF91, CEBPB-AS1, C2CD3, ENSG00000163602, CEP135, PPP6R2,
ALKBH4, LBX1, PRXL2C, CIZ1, GLIPR2, CNBP, PMM1, ATXN7L3B, LINC03146, THNSL2, FKBP7, POLK, SPOPL, ENSG00000255145, MOAP1, CAMKMT, GPX7, TRIM23, CARHSP1, LY6S-AS1, LYSMD3, GMEB2, LARS2, ADNP, MYH9,
LAMB1, CD63-AS1, AP1M1, NPM1, ADAM8, UNC13D, EMD, MED15, ENSG00000261459, JOSD2, THTPA, ENSG00000258655, PRR35, AL117335.1, AOC1, PPARD, MAN2B1, CPQ, ING1, TWF2, ENSG00000255052, ENSG00000261431, EBF2, VIRMA, NOP35P1,
FSIP2, GPR85, ENSG00000266969, BNIP1, UPRT, AC123912.2, OFD1P17, DIRAS2, FMN2, SH3TC2, ENSG00000225513, AC233992.1, DDX47, PRR12, RRAS, GLUD1P2, LSM4, MAP4K5, ATP2C1, ZNF444, ZBTB18, PRH1, INIP, TNFSF4, DHRS12,
MAP2K4, STK32A, PARP11, PLK3, THAP9-AS1, GSDMD, SLC44A3-AS1, TXNDC11, ALG3, EIF3E, VPS72, HECTD3, AC110285.6, BABAM2, TVP23C, TRIB3, HSD17B7P2, MED29, RPP40, C5orf34, U2AF2, TMEM243, CCDC146, THOC6, CCDC159,
Z99572.1, CD101-AS1, PER2, CPOX, GNAS, ZMYM1, PAWR, NBEA, ENSG00000267261, AC134772.1, LOC105374308, SIRT2, LOC100288416, CTNNBL1, AREG, DDX11L5, ENSG00000223734, UBL7-DT, FLT4, LINC00896, ENSG00000280426, ESPL1, SUSD4, CALB2, ZDHHC14,
BMP2, KIRREL1, IKBIP, LOC105372253, OBSL1, NOL3, PDIA5, TMEM242, SRSF3, ATG3, EIF6, ENSG00000232412, AC012150.1, APLP1, MYO1E, ENSG00000269473, CLIP1, CHIT1, MIR300, MARCHF10, SLC38A12, METTL26, GALNT4, NKX1-2, BCAS2,
PXMP2, EIF2S1, PPP1R3F, PCOLCE2, TAF10, TLE2, NOL8, AP000757.2, ZNF623, DHX37, ALG8, EXOSC8, THOC7, MEX3B, HEXIM2, RAB3IP, MIR5708, FAM135A, ENSG00000264300, NUP43, SEMA5A, HLCS-AS1, AL023803.3, ENSG00000132204, ENSG00000225138,
WDR62, MORF4L2, FIG4, PDE4D-AS1, GTF3C1, ENSG00000259848, MRPL24, RCSD1, EIF2B5, UBE2V1, CORO7, ENSG00000272145, CCNC, FBL, TOLLIP, CLUHP3, ENSG00000225486, LINC00881, ESRP2, TMEM250, SACM1L, ATP5PF, SLC26A2, AKNAD1, ENSG00000269921,
SSX3, OSER1, PDZD2, C1QTNF6, FBRSL1, METRNL, ENSG00000250850, SEC11C, LNCOC1, RFC5, MIR4515, CALR, CDKL3, PKD1L2, UBR2, GTF2B, ENSG00000268133, RANBP17, ENSG00000226965, CUL3, TEFM, AL109811.4, PRH1-PRR4, DHRS7B, BBS5,
ARHGAP23, IGF2R, TENT5A, DAW1, HMGN1P32, AUP1, LSM12, ENSG00000227910, LINC02851, LRP5, ENSG00000246982, BBS7-DT, RABL2B, BAG1, ENSG00000245750, PHF1, WRNIP1, ASCC2, TNS4, PKD2, SLC1A3, FAM167A, Z99774.1, SAYSD1, ATP1A1,
RCE1, PCSK2, TAF8, KDM5C, ZSCAN32, COXFA4, NACA4P, USP1, CASP8AP2, NUDCD1, NUBP2, APMAP, SUOX, FAM9A, TRIM3, SERTAD4, ENSG00000214265, NTN3, ENSG00000214369, ZNF143-AS1, CLIC4, ZBTB22, DCP1A, MICALL2, SNX33,
PPM1L, TAL1, SNORD48, EPS15, ANKRD54, SDF4, SEC22B, ACVR2B-AS1, AL513327.1, PSMD6, ENSG00000267278, ZMYM4, ATP1B2, MPP1, EFHD1, EGR2, MRNIP-DT, FOXO4, ZBTB12, GPC4, ICE2, GLRX5, ARAP3, SLC25A44, AC006116.9,
SCAND1, FASTKD1, CFAP92, HOMEZ, ENSG00000227236, SNAPC1, MELK, AC231533.1, ENSG00000279174, HPS3, PHLDA2, SH3GL3, ATP1A1-AS1, AL645608.2, AC098828.2, NETO1, TBL3, DHX38, PARGP1, TTC32, MAPKAPK3, SWT1, SHPRH, ARMH3, CPEB4,
UBE2Q2P1, GRWD1, OPTN, RHOBTB2, PRPF4, CCT2, SMAD3, ZNF747, SETDB2, RAC3, SBK1, PLA2G15, LPAR1, CUL9, AC027575.2, TRAPPC10, INPP4B, ST20-MTHFS, TMEM74B, GNPTG, ZNF639, CENPW, AJ003147.2, RANGAP1, MAEL,
RPL23AP5, AC092468.1, CDCA7, IGFBP3, SMARCD3, CSPG5, DSCR4, ENSG00000267280, TPR, ZNF740, PCYT2, ABRAXAS2, LINC01010, ENSG00000278952, NUP133, CAPS2, ENSG00000273734, SYTL1, LARP7, MIR4757, MIR4783, SUB1, EEF1B2, Z99943.1, ENSG00000275198,
DDN, RNF13, ENSG00000230955, ENSG00000235924, AC079447.1, ZNF236-DT, LY9, AP4M1, CCDC192, FASTKD2, BOD1, MRPL4, LINC03100, FHDC1, VPS11, RILPL1, ACAP3, LINC02965, SYF2, BANP, SF3A1, CCNT2, Vault-3, ACAP1, AARD,
ZNF830, SRRT, PDHA1, AC026770.1, ENSG00000228201, SAFB2, ENSG00000258982, FKBP2, PNPLA7, CASTOR3P, PPP2R5E, ZNF790, NOPCHAP1, AP3S2, POLE2, CEP97, DNAJB5, GSK3B, SMURF1, MCM3AP-AS1, RECQL, MISFA, NFIA, WBP2, NCOA2,
L2HGDH, LINC02987, MIR1915, ST6GALNAC6, TMEM255A, H2AC20, TASOR, RAPGEF4, POR, HOXB3, AC133552.5, SKIL, DORIP1, NIT1, LOC101929536, UBR4, MTRF1L, ZNF592, UBALD1, ZMAT3, ZNF821, IRF1, KPNB1-DT, AC112907.3, C10orf95-AS1,
HIF3A, PCDH10, RNF43, LOC124906339, DCUN1D4, CNPY3, ENSG00000247324, DRG2, KLF5, SRSF1, CDCP1, TMEM267, GPC1-AS1, OR1X1P, WNK4, POLD4, ZNF417, ADORA2A-AS1, GPRIN1, IGF1, POPDC1-AS1, NKAIN1, SUPT20H, PPP1R36, SAP30-DT,
D2HGDH, BRD9, RAET1K, TEX10, NPAS3, NSFL1C, ZBTB8B, AC211476.2, SLC25A51, SLC25A11, STX5-DT, ANAPC4, CCDC191, NSMCE1, DDX51, SEPSECS, FAS, TCP1, ERV3-1, NIP7, ZFPM2, PTK6, MEX3C, KRTAP2-4, DEPP1,
MRAP2, GALNT11, ZNF615, TERT, HELZ, ENSG00000234713, LDAH, MIR1183, SLC37A1, RAB3C, FOXN3-AS1, RPL37, KDM7A, SUGP1, UPF2, PRRC2A, CTF1, TOMM20L, KRTCAP2, EYA2, PDXK, DNAJB12, ENSG00000269755, DDX11-AS1, ITGA9-AS1

Factor: NRF1 (nuclear respiratory factor 1)
